Organism: Homo sapiens
Source: GenCC gene-disease validity submissions

Genes (1):
- NUP155 (nucleoporin 155): limited (autosomal recessive, Ambry Genetics); limited (autosomal recessive, Labcorp Genetics (formerly Invitae)) PMID:15596564 PMID:19070573

Disease: atrial fibrillation, familial, 15
Identifier: MONDO:0014340
